Organism: Saccharomyces cerevisiae S288C
Source: Gene Ontology annotations
Aspect: biological process
Evidence codes: IMP mutant phenotype

Genes annotated directly (3):
- YAP1 (DNA-binding transcription factor YAP1): involved in, IMP PMID:16862604
- AIF1 (Aif1p): involved in, IMP PMID:11409174
- SKN7 (kinase-regulated stress-responsive transcription factor SKN7): involved in, IMP PMID:16862604

GO term: response to singlet oxygen
Any process that results in a change in state or activity of a cell or an organism (in terms of movement, secretion, enzyme production, gene expression, etc.) as a result of a singlet oxygen stimulus. Singlet oxygen is a dioxygen (O2) molecule in which two 2p electrons have similar spin. Singlet oxygen is more highly reactive than the form in which these electrons are of opposite spin, and it is produced in mutant chloroplasts lacking carotenoids and by leukocytes during metabolic burst.
Identifier: GO:0000304
Parent terms: is a response to reactive oxygen species
